microRNA set: CCDC51
Species: Homo sapiens
Database: miEAA, miRTarBase mature

microRNAs (1):
hsa-miR-18a-3p
